Organism: Mus musculus
Source: RegNetwork

Targets (1):
- Foxp3 (forkhead box P3)

Regulator: Gtf3c2 (general transcription factor IIIC, polypeptide 2, beta)
